# negative regulation of phosphorylation

Organism: Homo sapiens
Source: miEAA, miRPathDB GO Biological process mature

microRNAs (69):
hsa-miR-19a-3p, hsa-miR-31-5p, hsa-miR-16-5p, hsa-miR-200b-3p, hsa-miR-203a-3p, hsa-miR-625-3p, hsa-miR-29a-3p, hsa-miR-125b-5p, hsa-miR-200c-3p, hsa-miR-196b-5p, hsa-miR-130a-3p, hsa-miR-181a-5p, hsa-miR-29b-3p, hsa-miR-6732-5p, hsa-miR-17-5p, hsa-miR-21-5p, hsa-miR-223-3p, hsa-miR-195-5p, hsa-miR-625-5p, hsa-miR-590-5p, hsa-miR-148a-3p, hsa-miR-3175, hsa-miR-6838-5p, hsa-miR-126-3p, hsa-miR-663a,
hsa-miR-107, hsa-miR-125a-5p, hsa-miR-6755-3p, hsa-miR-4678, hsa-miR-3201, hsa-miR-424-5p, hsa-miR-3191-5p, hsa-miR-124-3p, hsa-miR-34a-5p, hsa-miR-329-5p, hsa-miR-199a-5p, hsa-miR-519a-3p, hsa-miR-92b-3p, hsa-miR-22-3p, hsa-miR-135a-5p, hsa-miR-4791, hsa-miR-140-5p, hsa-miR-6805-5p, hsa-miR-25-3p, hsa-miR-103a-3p, hsa-miR-630, hsa-miR-34c-5p, hsa-miR-106a-5p, hsa-miR-15b-5p, hsa-miR-27a-5p,
hsa-miR-27a-3p, hsa-miR-3658, hsa-miR-32-5p, hsa-miR-1233-5p, hsa-miR-15a-5p, hsa-miR-155-5p, hsa-miR-185-5p, hsa-miR-4700-5p, hsa-miR-144-3p, hsa-miR-497-5p, hsa-miR-34a-3p, hsa-miR-429, hsa-miR-130b-3p, hsa-miR-194-5p, hsa-miR-1-3p, hsa-miR-4278, hsa-miR-92a-3p, hsa-miR-206, hsa-miR-9-5p
